Organism: Oryza sativa
Source: Plant Cell Marker DataBase
Tissue: root meristem

Markers, experimental evidence (1):
- LOC_Os01g63510: PMID 12904206

Cell type: quiescent center, root meristem
Plant Ontology: PO:0020149
